Gene set: Combined immunodeficiency due to GINS1 deficiency ORPHA:505227
Species: Homo sapiens
Database: Enrichr library Orphanet Augmented 2021
Set type: genes associated with a disease
Resource: http://www.orphadata.org/

Genes (101):
- ARHGAP11A (Rho GTPase activating protein 11A)
- ASPM (assembly factor for spindle microtubules)
- AUNIP (aurora kinase A and ninein interacting protein)
- AURKA (aurora kinase A)
- AURKB (aurora kinase B)
- BIRC5 (baculoviral IAP repeat containing 5)
- BRIP1 (BRCA1 interacting DNA helicase 1)
- BUB1 (BUB1 mitotic checkpoint serine/threonine kinase)
- BUB1B (BUB1 mitotic checkpoint serine/threonine kinase B)
- CCNA2 (cyclin A2)
- CCNB1 (cyclin B1)
- CCNB2 (cyclin B2)
- CCNF (cyclin F)
- CDC25A (cell division cycle 25A)
- CDC25C (cell division cycle 25C)
- CDC45 (cell division cycle 45)
- CDC6 (cell division cycle 6)
- CDCA2 (cell division cycle associated 2)
- CDCA3 (cell division cycle associated 3)
- CDCA5 (cell division cycle associated 5)
- CDCA8 (cell division cycle associated 8)
- CDK1 (cyclin dependent kinase 1)
- CENPA (centromere protein A)
- CENPF (centromere protein F)
- CENPI (centromere protein I)
- CEP55 (centrosomal protein 55)
- CHEK1 (checkpoint kinase 1)
- CIP2A (cellular inhibitor of PP2A)
- CKAP2L (cytoskeleton associated protein 2L)
- CLSPN (claspin)
- DEPDC1 (DEP domain containing 1)
- DEPDC1B (DEP domain containing 1B)
- DIAPH3 (diaphanous related formin 3)
- DLGAP5 (DLG associated protein 5)
- DSCC1 (DNA replication and sister chromatid cohesion 1)
- DTL (denticleless E3 ubiquitin protein ligase adapter)
- ECT2 (epithelial cell transforming 2)
- EME1 (essential meiotic structure-specific endonuclease 1)
- ERCC6L (ERCC excision repair 6 like DNA helicase)
- ESCO2 (establishment of sister chromatid cohesion N-acetyltransferase 2)
- ESPL1 (extra spindle pole bodies like 1, separase)
- EXO1 (exonuclease 1)
- FANCI (FA complementation group I)
- FOXM1 (forkhead box M1)
- GINS1 (GINS complex subunit 1)
- GINS2 (GINS complex subunit 2)
- GINS4 (GINS complex subunit 4)
- GTSE1 (G2 and S-phase expressed 1)
- HELLS (helicase, lymphoid specific)
- HJURP (Holliday junction recognition protein)
- HMMR (hyaluronan mediated motility receptor)
- KIF11 (kinesin family member 11)
- KIF14 (kinesin family member 14)
- KIF15 (kinesin family member 15)
- KIF18A (kinesin family member 18A)
- KIF18B (kinesin family member 18B)
- KIF20A (kinesin family member 20A)
- KIF23 (kinesin family member 23)
- KIF2C (kinesin family member 2C)
- KIF4A (kinesin family member 4A)
- KNL1 (kinetochore scaffold 1)
- MAD2L1 (mitotic arrest deficient 2 like 1)
- MCM10 (minichromosome maintenance 10 replication initiation factor)
- MCM4 (minichromosome maintenance complex component 4)
- MELK (maternal embryonic leucine zipper kinase)
- MND1 (meiotic nuclear divisions 1)
- NCAPG (non-SMC condensin I complex subunit G)
- NCAPG2 (non-SMC condensin II complex subunit G2)
- NCAPH (non-SMC condensin I complex subunit H)
- NDC80 (NDC80 kinetochore complex component)
- NEK2 (NIMA related kinase 2)
- NUF2 (NUF2 component of NDC80 kinetochore complex)
- NUSAP1 (nucleolar and spindle associated protein 1)
- ORC1 (origin recognition complex subunit 1)
- PAICS (phosphoribosylaminoimidazole carboxylase and phosphoribosylaminoimidazolesuccinocarboxamide synthase)
- PARPBP (PARP1 binding protein)
- PBK (PDZ binding kinase)
- PCLAF (PCNA clamp associated factor)
- PLK1 (polo like kinase 1)
- POLQ (DNA polymerase theta)
- PRC1 (protein regulator of cytokinesis 1)
- PRR11 (proline rich 11)
- RAD51 (RAD51 recombinase)
- RAD51AP1 (RAD51 associated protein 1)
- RAD54L (RAD54 like)
- RRM2 (ribonucleotide reductase regulatory subunit M2)
- SGO1 (shugoshin 1)
- SGO2 (shugoshin 2)
- SHCBP1 (SHC binding and spindle associated 1)
- SKA1 (spindle and kinetochore associated complex subunit 1)
- SKA3 (spindle and kinetochore associated complex subunit 3)
- SPC24 (SPC24 component of NDC80 kinetochore complex)
- STIL (STIL centriolar assembly protein)
- TICRR (TOPBP1 interacting checkpoint and replication regulator)
- TOP2A (DNA topoisomerase II alpha)
- TPX2 (TPX2 microtubule nucleation factor)
- TRIP13 (thyroid hormone receptor interactor 13)
- TROAP (trophinin associated protein)
- TTK (TTK protein kinase)
- UHRF1 (ubiquitin like with PHD and ring finger domains 1)
- WDHD1 (WD repeat and HMG-box DNA binding protein 1)
